Organism: Caenorhabditis elegans
Source: Alliance of Genome Resources curated wild-type expression

Genes expressed here (2):
- pag-3 (Zinc finger protein GFI1 homolog pag-3): (Nematoda Life Stage, immunohistochemistry) PMID:11923211
- mab-5 (Homeobox protein mab-5): (Nematoda Life Stage, immunohistochemistry) PMID:8103754

Structure: P9.aap
post-embryonic cell of pedigree P9.aap
Identifier: WBbt:0007272
Parent terms: is a post-embryonic cell
